regulation of protein folding
Macaca mulatta, Gene Ontology annotations

Any process that modulates the frequency, rate or extent of protein folding.

Identifier: GO:1903332
Parent terms: is a regulation of cellular process
Regulates: regulates protein folding
Child terms with annotated genes: regulation of protein refolding (2); negative regulation of protein folding (2); positive regulation of protein folding (4)
Aspect: biological process
Evidence codes: IEA electronic annotation

Genes annotated directly (1):
- DNAJB2 (DnaJ heat shock protein family (Hsp40) member B2): involved in, IEA

Further genes annotated to more specific terms (6):
- GRN (granulin precursor)
- PDCD5 (programmed cell death 5)
- SNRNP70 (small nuclear ribonucleoprotein U1 subunit 70)
- NAA10 (N-alpha-acetyltransferase 10, NatA catalytic subunit)
- POFUT2 (protein O-fucosyltransferase 2)
- DNAJB1 (DnaJ heat shock protein family (Hsp40) member B1)
